Organism: Homo sapiens
Source: ChEA3 tissue library, heart
Content: genes co-expressed with the factor in samples of this tissue

Co-expressed genes (300):
EN1, MYOG, MSTN, ZIC4, CHRND, PAX7, MYH15, MYH3, CHRNA1, SIX1, MYH8, CALML6, PADI2, TBX15, ARPP21, CHRNG, ASB5, COMP, MYL11, STAC3, PRKAG3, CACNA1S, LBX1, CACNG1, MYH2,
IGFN1, TMOD4, RYR1, MYL1, PPP1R27, TNNC2, MYH1, AMPD1, MYBPC2, TNNI2, PPDPFL, MYF6, ATP2A1, CLCN1, ITIH6, MYLK2, NEB, SMTNL1, LRRC30, MYBPC1, AGBL1, UCP3, SLC8A3, CIMIP2B, FHL3,
ART1, TMEM233, PFKFB1, DUSP29, RP11-259P15.4, MYMK, ATP2B2, TP63, CHRNA10, NOS1, SCN4A, SH2D1B, SLC36A2, ARX, SLAMF6P1, KCNK2, MYOZ1, KLHL40, SALL4P7, MKX, LCE3A, XKR3, TMEM52, PRKCQ, SCRG1,
KRT18P62, RP5-966M1.6, CA3, NEURL1, LRRC3B, RP11-390M11.1, TNNT3, USP6, UNC13C, RP11-46I8.4, SERPINB7, PLCD4, FGF6, BOLL, HOXC5, BIN1, ANKRD23, KCNA7, MYOZ3, RP11-345K20.2, PA2G4P3, POSTN, CASTOR3P, KIAA0408, DDIT4L,
CDHR4, HSPA8P6, HOXC8, RP11-255I10.1, HNRNPA1P66, FBP2, IL20RB, CACNB1, RBM22P1, ADCY2, AC009336.19, MYF5, ADARB2, RP11-730A19.5, PHKA1P1, YIPF7, ATP1B4, ALX4, TNNT1, ANKRD39, SNRPGP4, SLN, RP11-1042B17.2, AGMAT, VGLL2,
ITGB6, RHOBTB1, ACAN, JPH1, DIRAS2, CLTCL1, PYGM, SULF1, MYOT, DENND2C, BEST3, IL26, TGM5, AF121897.4, DEPTOR, CASQ1, SLC38A4, STAG3, RP11-18B3.3, FAM181A, FOXE1, Z69890.1, MFSD1P1, ACTN3, TRIM72,
AC096664.2, AC017028.1, HNRNPA1P70, SIX4, MYBPH, ATF5, KERA, CHAD, RPL18AP3, KRT42P, KCNJ9, KCNMA1, SERBP1P6, GBX1, CXCR6, RP5-1087E8.2, MMP3, HOXC4, CDH20, PLEKHG4, RYR3, CNKSR1, ELOCP33, CHRNB1, COL12A1,
AQP4, TGFBI, MEGF10, CASTOR2, RNASEH2CP1, APOL5, RPS2P46, RPL13AP5, LSMEM1, TSPYL6, COL11A1, ABI3BP, KRT17P4, CMBL, AMPD3, KCNT1, KRTAP9-6, RP11-495P10.9, CRLF1, PAX3, RAPSN, ISLR, AC069542.1, CAPN3, AC096949.1,
ABLIM2, TRGV7, SDAD1P4, PTGFR, RP11-259G18.2, KLHL33, HDAC4, SHROOM2P1, ATP1A4, RP11-310H4.6, ZFHX4, ZG16B, PHKA1, HOXA5, CCNL2P1, CFHR1, AKR1B10, SRY, MYLK4, CLIP1, RASA4B, ANGPTL7, RP11-328L11.1, KRT34, KLHL41,
MDGA1, SYCP1, IQCN, DYRK1B, RP11-497H16.5, MOCOS, CCR9, LPAR1, C1QTNF3, HOXD8, ARHGAP20, OSBPL6, PDE4C, RP4-800G7.2, AC013439.4, RP11-834C11.12, FLT1P1, CTRC, ASB16, CDH18, OR10AD1, SPATA31G1, TMEM38A, NFIX, ZSWIM2,
MAMSTR, MLXIP, RPS6P20, TPM2, NGEF, HOXC9, P2RX6, RP11-443P15.2, CTD-2540L5.9, CD248, TMCO2, RPL21P122, MAPK12, MSS51, AL354828.2, AP000322.53, CH507-396I9.3, CTSK, HYAL4, PIWIL2, CFAP100, SH2D4A, PFKFB3, ITGAD, C14orf39,
OR10A6, CNNM3, RP11-49I11.2, MYOC, RASA4, ADGRA1, GREM2, VIM2P, PCNT, MFAP5, RP11-50B3.1, CFAP107, AC008914.1, IGHVII-28-2, PRSS12, PSMD10P2, RP11-486O13.5, RP11-346I3.2, ATP10A, RP11-64B16.2, SSC5D, RP11-368J22.2, RPL18AP2, CTD-2265D6.2, SKAP2

Transcription factor: MYOD1 (myogenic differentiation 1)
